Organism: Schizosaccharomyces pombe
Source: Gene Ontology annotations
Aspect: biological process
Evidence codes: IBA biological aspect of ancestor; IEA electronic annotation; ISO sequence orthology

Genes annotated directly (2):
- mlg1 (1-acylglycerol-3-phosphate acyltransferase): involved in, ISO
- sct1 (glycerol-3-phosphate O-acyltransferase): involved in, IBA

Genes annotated directly: involved in, IEA (10):
- crd1 (cardiolipin synthase/ hydrolase fusion protein Crd1;mitochondrial hydrolase, N-terminal portion of Crd1 fusion protein)
- ept1 (CDP-alcohol phosphatidyltransferase class-I family protein)
- fit1 (CoA pyrophosphatase (FIT) family lipid storage protein)
- gpi12 (pig-L family GPI synthesis protein)
- pis1 (CDP-diacylglycerol--inositol 3-phosphatidyltransferase)
- pps1 (CDP-diacylglycerol-serine O-phosphatidyltransferase Pps1)
- psd1 (phosphatidylserine decarboxylase Psd1)
- psd2 (phosphatidylserine decarboxylase Psd2)
- psd3 (phosphatidylserine decarboxylase Psd3)
- slc1 (1-acylglycerol-3-phosphate O-acyltransferase Slc1)

Further genes annotated to more specific terms (85):
- ale1 (MBOAT family O-acyltransferase)
- arg82 (inositol polyphosphate kinase)
- arv1 (Arv1-like family protein Arv1)
- atg6 (beclin family protein)
- aur1 (inositol phosphorylceramide synthase Aur1)
- ayr1 (1-acyldihydroxyacetone phosphate reductase)
- ayr2 (dehydrogenase)
- bbl1 (phosphatidate cytidylyltransferase)
- cho1 (phosphatidyl-N-dimethylethanolamine N-methyltransferase)
- cho2 (phosphatidylethanolamine N-methyltransferase Cho2)
- cld1 (cardiolipin-specific phospholipase Cld1)
- cwh43 (glycosylceramide biosynthesis protein)
- dfg10 (steroid dehydrogenase)
- dpm1 (dolichyl-phosphate beta-D-mannosyltransferase catalytic subunit Dpm1)
- dpm2 (dolichol-phosphate mannosyltransferase regulatory subunit Dpm2)
- dpm3 (dolichol-phosphate mannosyltransferase subunit 3)
- ect1 (ethanolamine-phosphate cytidylyltransferase)
- efr3 (protein efr3)
- eki1 (choline kinase)
- erg12 (mevalonate kinase Erg12)
- erg8 (phosphomevalonate kinase)
- fab1 (1-phosphatidylinositol-3-phosphate 5-kinase Fab1)
- fig4 (inositol polyphosphate phosphatase)
- fps1 (geranyltranstransferase Fps1)
- gaa1 (GPI-anchor transamidase complex subunit Gaa1)
- gab1 (Pig-U family GPI transamidase subunit)
- gep4 (cardiolipin synthase PGP phosphatase domain-containing Gep4)
- gpc1 (transporter)
- gpi1 (phosphatidylinositol N-acetylglucosaminyltransferase)
- gpi10 (pig-B family GPI synthesis protein)
- gpi13 (pig-O family ethanolamine phosphate transferase)
- gpi14 (pig-M family mannosyltransferase)
- gpi15 (pig-H family GPI synthesis protein)
- gpi16 (pig-T family GPI synthesis protein)
- gpi17 (putative pig-S family phosphatidylinositol-glycan biosynthesis protein)
- gpi18 (dolichyl-phosphate-mannose--glycolipid alpha-mannosyltransferase PIGV)
- gpi2 (pig-C family GPI synthesis protein)
- gpi3 (pig-A family phosphatidylinositol N-acetylglucosaminyltransferase subunit Gpi3)
- gpi7 (GPI anchor biosynthesis protein Gpi7)
- gpi8 (GPI-anchor transamidase)
- gup1 (MBOAT family O-acyltransferase)
- gwt1 (glucosaminyl-phosphotidylinositol O-acyltransferase)
- hmg1 (3-hydroxy-3-methylglutaryl-CoA reductase Hmg1)
- idi1 (isopentenyl-diphosphate delta-isomerase Idi1)
- imt1 (inositol phosphorylceramide mannosyltransferase activity Imt1)
- imt2 (mannosyltransferase Imt2)
- imt3 (mannosyltransferase Imt3)
- ipk1 (inositol 1,3,4,5,6-pentakisphosphate (IP5) kinase)
- its3 (1-phosphatidylinositol-4-phosphate 5-kinase)
- its8 (pig-N family GPI synthesis protein)
- kcs1 (inositol polyphosphate kinase)
- kei1 (inositol phoshorylceramide synthase regulatory subunit Kei1)
- lsb6 (1-phosphatidylinositol 4-kinase Lsb6)
- mug84 (pig-P phosphatidylinositol N-acetylglucosaminyltransferase subunit)
- mvd1 (diphosphomevalonate decarboxylase)
- ncs1 (calcium-binding protein)
- nus1 (ditrans,polycis-decaprenylcistransferase)
- pbn1 (GPI synthesis protein pig-X)
- pcy1 (cholinephosphate cytidylyltransferase)
- pga1 (GPI-mannosyltransferase II complex subunit Pga1)
- pga3 (GPI-phospholipase A2 activity regulator)
- pgs1 (CDP-diacylglycerol--glycerol-3-phosphate 3-phosphatidyltransferase)
- pik1 (1-phosphatidylinositol 4-kinase Pik1)
- pik3 (phosphatidylinositol 3-kinase Pik3)
- pld1 (phospholipase D Pld1)
- ptn1 (phosphatidylinositol-3,4,5-trisphosphate3-phosphatase Ptn1)
- ptp4 (phosphatidate cytidylyltransferase Ptp4)
- pvg2 (Golgi 4,6-pyruvylated galactose (PvGal) residue biosynthesis protein Pvg2)
- rer2 (cis-prenyltransferase)
- scs7 (sphingolipid alpha-hydroxylase)
- sec59 (dolichol kinase Sec59)
- smp3 (alpha-1,2-mannosyltransferase)
- spo9 (ER farnesyl pyrophosphate synthetase Erg20)
- SPOM_SPAC227.19C (uncharacterized protein)
- SPOM_SPAC630.12 (lipid phosphatase)
- SPOM_SPCC1450.15 (pig-F/3-ketosphinganine reductase fusion protein)
- stt4 (1-phosphatidylinositol 4-kinase Stt4)
- sur2 (sphingosine hydroxylase/sphingolipid delta-4 desaturase Sur2)
- syj1 (inositol-1,4,5-trisphosphate 5-phosphatase 1)
- syj2 (inositol-1,4,5-trisphosphate 5-phosphatase 2)
- tam41 (putative protein Tam41)
- ted1 (phosphoprotein phosphatase)
- vac14 (phosphatidylinositol synthesis protein)
- vps38 (phophatidylinositol 3-kinase complex subunit Vps38)
- vps66 (acyltransferase)

GO term: phospholipid biosynthetic process
The chemical reactions and pathways resulting in the formation of a phospholipid, a lipid containing phosphoric acid as a mono- or diester.
Identifier: GO:0008654
Synonyms: phospholipid anabolism; phospholipid biosynthesis; phospholipid formation; phospholipid synthesis
Parent terms: is a phospholipid metabolic process; is a lipid biosynthetic process; is a organophosphate biosynthetic process
Child terms with annotated genes: isopentenyl diphosphate biosynthetic process (5); geranyl diphosphate biosynthetic process (2); geranylgeranyl diphosphate biosynthetic process (2); dolichyl monophosphate biosynthetic process (4); trans, trans-farnesyl diphosphate biosynthetic process (3); glycerophospholipid biosynthetic process (75); dimethylallyl diphosphate biosynthetic process (1); mannosyl-inositol phosphorylceramide biosynthetic process (8); dolichol phosphate mannose biosynthetic process (4)
